Transcription factor: ZNF483 (zinc finger protein 483)
Species: Homo sapiens
Database: ChEA3 tissue library, pancreas
Content: genes co-expressed with the factor in samples of this tissue

Co-expressed genes (300):
PALS2, RIMS2, ZNF451, ZNF460, TULP4, ZNF555, ZNF264, ULK4, DNAL1, ELF2, CTD-2554C21.2, AKAP6, RGPD8, SAR1B, ZNF557, RUFY3, VPS13C, BIRC6, ADGRV1, HERC1, RASGEF1B, ARHGAP5, KLHL11, ZNF844, ZNF570,
EML5, NRSN1, MAGI2, KANSL1L, ZNF543, GPATCH2L, HAPSTR1, ANKRD36BP2, RGS22, ICA1L, ATRNL1, DNAH6, UNC80, LRP2BP, ZNF548, UGGT2, HYDIN, DCAF16, RALGAPA1, AGO3, ZDBF2, CLASP2, NRXN1, MYT1L, TOGARAM1,
PPEF2, ZBTB37, XKR4, UBE3A, DNAH7, SMG1P3, SLC7A14, LIN7C, RGPD6, DOP1A, ZNF426, IRAK1BP1, PTBP2, STXBP5L, ZNF419, ABCC9, MDM4, EML6, TIGD1, PRXL2C, FAM135B, ZNF280D, RIMBP3C, ZNF639, PUS7L,
SLC8A1, MAP3K4, ZNF407, SENP5, SMG1P1, ZNF382, NALCN, ABCA5, PEG3, SCN8A, PDE12, RPP14, LRRC37B, CNKSR3, MCF2L2, MEGF11, OPRM1, ZNF549, HYDIN2, TMEM132D, PPM1K, PLCG2, NAPG, ASB4, EVI5,
ZNF774, PDE4D, SACK1F, FAM47E, DDHD1, ATP6V0A2, IBTK, ZNF791, ZNF529, SIAH1, FGGY, RP11-497H16.5, ZNF439, EYS, FAM171B, RAB21, SDE2, SYNE1, ZZZ3, SPATA31G1, CCDC30, MCPH1, CEP97, ZNF19, SGSM1,
RBM39, AGBL4, KAT7, ARHGEF9, DYRK1A, WNK3, ZNF442, DCDC1, C20orf173, ZBED6, FLVCR1, BCLAF1, PCM1, RICTOR, SGK3, TOR1AIP2, WHAMMP3, TRPM6, PABPC1P11, ZNF773, MSANTD1, RAB33B, RP11-98J23.2, DRC5, CFAP70,
ANKS1B, RPS6KL1, DAPK2, LNPEP, ZC3H14, PHF3, NIM1K, AVL9, NPHP1, ZNF525, WHAMMP2, XRN1, DNAH14, ZNF527, SLC25A16, STK33, PCDH17, B4GALNT2, EPC1, PER2, FREM3, ATXN3, PLA2G4C, ZNF717, HSPA13,
NEK10, DNAH5, SEC22C, ZNF329, SLC1A6, MIB1, WDPCP, SPATA6L, FAM241A, ZNF441, AMER3, NPAS3, CACNB2, DZIP3, EXOC8, RP11-20P5.2, TMEM106B, KIF6, GPALPP1, MYO3A, LINC00680, DNM1P51, CLN5, ZNF788P, MGA,
COX18, NDUFS1, PPP1R9A, GFOD2, RBSN, ZNF585A, AP000769.1, SPTB, PPIP5K2, RGPD5, TRPM7, SSBP2, NBAS, ZNF554, POTEI, XIAP, ANKRD20A3P, ATM, CDH18, ZNF776, DMXL1, HLA-DQA1, MGAT4C, ZNF765, OPRD1,
CLCC1, ZNF655, TMEM192, KCNB2, SNTG1, OLA1P3, CSPG4P11, ZNF675, ZNF891, CPEB4, SFT2D2, CTCFL, ZYG11B, POLK, ZNF667, ZNF470, WDR7, PHLPP2, BPIFB5P, GOLGA8N, SLCO5A1, RP11-1280N14.3, RP11-226E21.4, RP11-12A20.7, ALMS1,
RP11-216M21.1, PPP2R2B, TMEM232, BRWD1, ALK, DNAH12, FEM1A, FAM169A, ZNF268, RP11-484L7.2, SCIN, GUSBP9, ZNF562, ASB3, RP11-124L9.2, SPATA7, ACSM2A, TET2, EFCAB12, TNR, NPAP1, ALOX12P2, EFCAB6, UNC79, DSCAM,
FPGT-TNNI3K, CHMP1B2P, TOGARAM2, FNIP1, MTPAP, PRDM7, DRC3, ARFGEF3, CCSER1, ACSM2B, HNRNPA1P54, ZNF805, FTO, SERPINA10, OTUD7A, ANGEL2, PDE6A, POU6F2, RRAGD, SMG1P4, CYSLTR1, ZNF141, ENPP1, RAB39A, SAMD8
